Phenotype: resistance to chemicals: decreased (amitrole) (part 2 of 2)
Species: Saccharomyces cerevisiae S288C
Database: Saccharomyces Genome Database phenotype annotations
Parent terms: is a resistance to chemicals: decreased

Genes whose perturbation gives this phenotype, continued:
- YIR016W: null, systematic mutation set PMID:20691087
- YKL131W: null, systematic mutation set PMID:20691087
- DUR3 (Dur3p): null, systematic mutation set PMID:20691087
- DPH1: null, systematic mutation set PMID:20691087
- UBC4: null, systematic mutation set PMID:20691087
- UGA3: null, systematic mutation set PMID:20691087
- CPA1: null, systematic mutation set PMID:20691087
- GCN5: unspecified, classical genetics PMID:19841091
- CUE1: null, systematic mutation set PMID:20691087
- SKI3: null, systematic mutation set PMID:20691087
- PMS1 (ATP-binding mismatch repair protein): null, systematic mutation set PMID:20691087
- IRC23: null, systematic mutation set PMID:20691087
- TYW3: null, systematic mutation set PMID:20691087
- PAI3: null, systematic mutation set PMID:20691087
- INP52: null, systematic mutation set PMID:20691087
- YOR015W: null, systematic mutation set PMID:20691087
- MRPS17: null, systematic mutation set PMID:20691087
- SUI2: dominant negative, classical genetics, general control response impaired PMID:1739968; unspecified, classical genetics, general control response impaired PMID:1739968
- MRP8: null, systematic mutation set PMID:20691087
- YGR127W: null, systematic mutation set PMID:20691087
- RVS161 (amphiphysin-like protein RVS161): null, systematic mutation set PMID:20691087
- TMC1: null, systematic mutation set PMID:20691087
- YCK1: null, systematic mutation set PMID:20691087
- ERG6: null, systematic mutation set PMID:20691087
- SHB17: null, systematic mutation set PMID:20691087
- BUD23: null, systematic mutation set PMID:20691087
- SAE2: null, systematic mutation set PMID:20691087
- PCL1: null, systematic mutation set PMID:20691087
- EFM3: null, systematic mutation set PMID:20691087
- YBR219C: null, systematic mutation set PMID:20691087
- YPR084W: null, systematic mutation set PMID:20691087
- PHB1: null, systematic mutation set PMID:20691087
- ATG13: null, systematic mutation set PMID:20691087
- PML1: null, systematic mutation set PMID:20691087
- ELP6: null, systematic mutation set PMID:20691087
- TOF1 (Tof1p): null, systematic mutation set PMID:20691087
- SLM4: null, systematic mutation set PMID:20691087
- CSG2: null, systematic mutation set PMID:20691087
- MIC19: null, systematic mutation set PMID:20691087
- EST2: null, systematic mutation set PMID:20691087
- COG5 (Golgi transport complex subunit COG5): null, systematic mutation set PMID:20691087
- SNF4 (AMP-activated serine/threonine-protein kinase regulatory subunit SNF4): null, systematic mutation set PMID:20691087
- SHR5: null, systematic mutation set PMID:20691087
- HNM1 (Hnm1p): null, systematic mutation set PMID:20691087
- YEL023C: null, systematic mutation set PMID:20691087
- CLA4 (serine/threonine protein kinase CLA4): null, systematic mutation set PMID:20691087
- VPS25 (ESCRT-II subunit protein VPS25): null, systematic mutation set PMID:20691087
- VPS65 (Dubious open reading frame; unlikely to encode a functional protein, based on available experimental and comparative sequence data; not conserved in closely related Saccharomyces species; 75% of ORF overlaps the verified gene SFH1; deletion causes a vacuolar protein sorting defect and blocks anaerobic growth): null, systematic mutation set PMID:20691087
- SIP3 (Sip3p): null, systematic mutation set PMID:20691087
- YPR059C: null, systematic mutation set PMID:20691087
- BNI1 (formin BNI1): null, systematic mutation set PMID:20691087
- GIC1: null, systematic mutation set PMID:20691087
- SPI1: null, systematic mutation set PMID:20691087
- ISW1: null, systematic mutation set PMID:20691087
- YER134C: null, systematic mutation set PMID:20691087
- VPS3: null, systematic mutation set PMID:20691087
- TMA7: null, systematic mutation set PMID:20691087
- COG6: null, systematic mutation set PMID:20691087
- DUN1: null, systematic mutation set PMID:20691087
- RTT107: null, systematic mutation set PMID:20691087
- HIS3: null, systematic mutation set PMID:20691087
- CRT10: null, systematic mutation set PMID:20691087
- YIL032C: null, systematic mutation set PMID:20691087
- MIT1: null, systematic mutation set PMID:20691087
- YGR160W: null, systematic mutation set PMID:20691087
- IMP21: null, systematic mutation set PMID:20691087
- RKM3: null, systematic mutation set PMID:20691087
- BIO2: null, systematic mutation set PMID:20691087
- AIM21: null, systematic mutation set PMID:20691087
- BTS1: null, systematic mutation set PMID:20691087
- VPS1: null, systematic mutation set PMID:20691087
- HAA1 (Haa1p): null, systematic mutation set PMID:20691087
- SPT4: null, systematic mutation set PMID:20691087
- SPS4: null, systematic mutation set PMID:20691087
- DUS1: null, systematic mutation set PMID:20691087
- CSR2: null, systematic mutation set PMID:20691087
- MAG1: null, systematic mutation set PMID:20691087
- ITR1 (myo-inositol transporter ITR1): null, systematic mutation set PMID:20691087
- BUR2: null, systematic mutation set PMID:20691087
- QDR2: null, systematic mutation set PMID:20691087
- SFG1: null, systematic mutation set PMID:20691087
- YBR209W: null, systematic mutation set PMID:20691087
- PTK2: null, systematic mutation set PMID:20691087
- ECM8: null, systematic mutation set PMID:20691087
- GOS1: null, systematic mutation set PMID:20691087
- UGA1: null, systematic mutation set PMID:20691087
- ADE3: null, systematic mutation set PMID:20691087
- UAF30: null, systematic mutation set PMID:20691087
- MPA43: null, systematic mutation set PMID:20691087
- ZUO1: null, systematic mutation set PMID:20691087
- QCR2: null, systematic mutation set PMID:20691087
- PNG1: null, systematic mutation set PMID:20691087
- YGL140C: null, systematic mutation set PMID:20691087
- SYF2: null, systematic mutation set PMID:20691087
- OXP1 (5-oxoprolinase): null, systematic mutation set PMID:20691087
- OTU2: null, systematic mutation set PMID:20691087
- YBL094C: null, systematic mutation set PMID:20691087
- STM1: null, systematic mutation set PMID:20691087
- YKL202W: null, systematic mutation set PMID:20691087
- WSC4: null, systematic mutation set PMID:20691087
- JLP1: null, systematic mutation set PMID:20691087
- PNS1: null, systematic mutation set PMID:20691087
- SSY1 (Ssy1p): null, classical genetics, increased sensitivity to the HIS3 competitive inhibitor 3-Amino-1,2,4-triazole PMID:33978245
- SRL3: null, systematic mutation set PMID:20691087
- DRS2: null, systematic mutation set PMID:20691087
- SPL2: null, systematic mutation set PMID:20691087
- YKE4: null, systematic mutation set PMID:20691087
- WTM1: null, systematic mutation set PMID:20691087
- FYV12: null, systematic mutation set PMID:20691087
- YPL108W: null, systematic mutation set PMID:20691087
- SLM3: null, systematic mutation set PMID:20691087
- YKL118W: null, systematic mutation set PMID:20691087
- SSD1: null, systematic mutation set PMID:20691087
- VPS501: null, systematic mutation set PMID:20691087
- CSE2: null, systematic mutation set PMID:20691087
- TAE1 (N-terminal protein methyltransferase): null, classical genetics PMID:19055778; null, systematic mutation set PMID:20691087
- SCS7: null, systematic mutation set PMID:20691087
- RVS167: null, systematic mutation set PMID:20691087
- RTN2: null, systematic mutation set PMID:20691087
- MAP1: null, systematic mutation set PMID:20691087
- AHC2: null, systematic mutation set PMID:20691087
- YOL162W: null, systematic mutation set PMID:20691087
- GNT1: null, systematic mutation set PMID:20691087
- RSN1 (Rsn1p): null, systematic mutation set PMID:20691087
- GCN2 (serine/threonine-protein kinase GCN2): null, classical genetics, Histidine biosynthesis inhibitor used to impose histidine starvation.; Amitrole is also known as the PMID:8200534; null, classical genetics PMID:17974565
- GUP1: null, systematic mutation set PMID:20691087
- TIP41: null, systematic mutation set PMID:20691087
- MNT3 (alpha-1,3-mannosyltransferase MNT3): null, systematic mutation set PMID:20691087
- SMA2: null, systematic mutation set PMID:20691087
- DCS2: null, systematic mutation set PMID:20691087
- YHL041W: null, systematic mutation set PMID:20691087
- BAP2: null, systematic mutation set PMID:20691087
- STP4 (Stp4p): null, systematic mutation set PMID:20691087
- ILM1: null, systematic mutation set PMID:20691087
- SPO11: null, systematic mutation set PMID:20691087
- INP51: null, systematic mutation set PMID:20691087
- RIC1: null, systematic mutation set PMID:20691087
- RIM21: null, systematic mutation set PMID:20691087
- APA1: null, systematic mutation set PMID:20691087
- YFS1: null, systematic mutation set PMID:20691087
- ATG9: null, systematic mutation set PMID:20691087
- COA1: null, systematic mutation set PMID:20691087
- MCY1: null, systematic mutation set PMID:20691087
- SAP190: null, systematic mutation set PMID:20691087
- GRX4: null, systematic mutation set PMID:20691087
- YGR259C: null, systematic mutation set PMID:20691087
- UTR1: null, systematic mutation set PMID:20691087
- YBL083C: null, systematic mutation set PMID:20691087
- JID1: null, systematic mutation set PMID:20691087
- DCC1: null, systematic mutation set PMID:20691087
- PAR32: null, systematic mutation set PMID:20691087
- YDL023C: null, systematic mutation set PMID:20691087
- CLB1: null, systematic mutation set PMID:20691087
- HTL1: null, systematic mutation set PMID:20691087
- PCL5: reduction of function, classical genetics PMID:18794371
- LTP1: null, systematic mutation set PMID:20691087
- RAX1: null, systematic mutation set PMID:20691087
- YKL069W: null, systematic mutation set PMID:20691087
- MBF1: null, classical genetics PMID:9710580; null, classical genetics, increased sensitivity to 3-aminotriazole (3-AT), an inducer of histidine starvation PMID:39566505; reduction of function, classical genetics, increased sensitivity to 3-aminotriazole (3-AT), an inducer of histidine starvation, at high concent PMID:39566505
- SGF29: null, systematic mutation set PMID:20691087
- JNM1: null, systematic mutation set PMID:20691087
- RPD3: null, systematic mutation set PMID:20691087
- RAD52: null, systematic mutation set PMID:20691087
- YOR008C-A: null, systematic mutation set PMID:20691087
- GCN4: null, classical genetics, Histidine biosynthesis inhibitor used to impose histidine starvation.; Amitrole is also known as the PMID:8200534
- YPR078C: null, systematic mutation set PMID:20691087
- YCK3: null, systematic mutation set PMID:20691087
- YHI9: null, systematic mutation set PMID:20691087
- ASF1: null, systematic mutation set PMID:20691087
- BOP2: null, systematic mutation set PMID:20691087
- BEM4: null, systematic mutation set PMID:20691087
- MMT1: null, systematic mutation set PMID:20691087
- TSR3: null, systematic mutation set PMID:20691087
- MID1: null, systematic mutation set PMID:20691087
- SET4: null, systematic mutation set PMID:20691087
- RMA1 (putative tetrahydrofolate synthase): null, systematic mutation set PMID:20691087
- TAF12: unspecified, classical genetics PMID:9844640
- PTP1: null, systematic mutation set PMID:20691087
- NVJ3: null, systematic mutation set PMID:20691087
- PKH1: null, systematic mutation set PMID:20691087
- YET3: null, systematic mutation set PMID:20691087
- EMA17: null, systematic mutation set PMID:20691087
- GTR2: null, systematic mutation set PMID:20691087
- HXT14: null, systematic mutation set PMID:20691087
- YGL214W: null, systematic mutation set PMID:20691087
- RPA34: null, systematic mutation set PMID:20691087
- SDC25: null, systematic mutation set PMID:20691087
- VPS24: null, systematic mutation set PMID:20691087
- GND2: null, systematic mutation set PMID:20691087
- TEC1: null, systematic mutation set PMID:20691087
- YFL040W (uncharacterized protein): null, systematic mutation set PMID:20691087
- LHP1 (tRNA maturation protein LHP1): null, systematic mutation set PMID:20691087
- YNL190W (uncharacterized protein): null, systematic mutation set PMID:20691087
- VIK1: null, systematic mutation set PMID:20691087
- VMA11: null, systematic mutation set PMID:20691087
- TIR4: null, systematic mutation set PMID:20691087
- IZH2: null, systematic mutation set PMID:20691087
- ADK2: null, systematic mutation set PMID:20691087
- ISW2 (DNA translocase): null, systematic mutation set PMID:20691087
- SWC5: null, systematic mutation set PMID:20691087
- UTH1: null, systematic mutation set PMID:20691087
- SHS1: null, systematic mutation set PMID:20691087
- YLL044W: null, systematic mutation set PMID:20691087
- HOM6 (homoserine dehydrogenase): null, systematic mutation set PMID:20691087
- ERG4: null, systematic mutation set PMID:20691087
- GAP1: null, systematic mutation set PMID:20691087
- RPL23B: null, systematic mutation set PMID:20691087
- DFG16: null, systematic mutation set PMID:20691087
- EGD1: null, systematic mutation set PMID:20691087
- FKS3: null, systematic mutation set PMID:20691087
- IKS1 (protein kinase IKS1): null, systematic mutation set PMID:20691087
- CWC27: null, systematic mutation set PMID:20691087
- GLN3: null, systematic mutation set PMID:20691087
- GAL10 (bifunctional UDP-glucose 4-epimerase/aldose 1-epimerase): null, systematic mutation set PMID:20691087
- UBC7: null, systematic mutation set PMID:20691087
- SPO75: null, systematic mutation set PMID:20691087
- BFA1: null, systematic mutation set PMID:20691087
- IMD3: null, systematic mutation set PMID:20691087
- GAL1: null, systematic mutation set PMID:20691087
- PSO2: null, systematic mutation set PMID:20691087
- RPL9B: null, systematic mutation set PMID:20691087
- YPR130C: null, systematic mutation set PMID:20691087
- ZDS1: null, systematic mutation set PMID:20691087
- SNT2: null, systematic mutation set PMID:20691087
- TOP1: null, systematic mutation set PMID:20691087
- IRC11: null, systematic mutation set PMID:20691087
- OPI3: null, systematic mutation set PMID:20691087
- YIL058W: null, systematic mutation set PMID:20691087
- ACE2: null, systematic mutation set PMID:20691087
- MSN4: null, systematic mutation set PMID:20691087
- YJL043W: null, systematic mutation set PMID:20691087
- BNA1: null, systematic mutation set PMID:20691087
- PKR1: null, systematic mutation set PMID:20691087
- YJR142W: null, systematic mutation set PMID:20691087
- YDR157W: null, systematic mutation set PMID:20691087
- ALG5: null, systematic mutation set PMID:20691087
- CTK1 (cyclin-dependent serine/threonine protein kinase CTK1): null, systematic mutation set PMID:20691087
- PFA4: null, systematic mutation set PMID:20691087
- PTH4: null, systematic mutation set PMID:20691087
- ENT3: null, systematic mutation set PMID:20691087
- UBP7: null, systematic mutation set PMID:20691087
- ATG4: null, systematic mutation set PMID:20691087
- KGD4: null, systematic mutation set PMID:20691087
- YKR033C: null, systematic mutation set PMID:20691087
- RPS12: null, systematic mutation set PMID:20691087
- CWC15: null, systematic mutation set PMID:20691087
- MET5: null, systematic mutation set PMID:20691087
- URA5: null, systematic mutation set PMID:20691087
- ACF4: null, systematic mutation set PMID:20691087
- EFM5: null, systematic mutation set PMID:20691087
- RPS16B: null, systematic mutation set PMID:20691087
- HSP30: null, systematic mutation set PMID:20691087
- LST4: null, systematic mutation set PMID:20691087
- MGA2: null, systematic mutation set PMID:20691087
- VPS41: null, systematic mutation set PMID:20691087
- HPC2: null, systematic mutation set PMID:20691087
- LSP1: null, systematic mutation set PMID:20691087
- VSB1: null, systematic mutation set PMID:20691087
- YJR079W: null, systematic mutation set PMID:20691087
- MNS1: null, systematic mutation set PMID:20691087
- YCL023C: null, systematic mutation set PMID:20691087
- TDH3: null, systematic mutation set PMID:20691087
- NUT1: null, systematic mutation set PMID:20691087
- SGN1: null, systematic mutation set PMID:20691087
- UBP15: null, systematic mutation set PMID:20691087
- MLC2: null, systematic mutation set PMID:20691087
- RPA12: null, systematic mutation set PMID:20691087
- YOR338W: null, systematic mutation set PMID:20691087
- TSR2: null, systematic mutation set PMID:20691087
- LYS1: null, systematic mutation set PMID:20691087
- UGA4: null, systematic mutation set PMID:20691087
- SNU66: null, systematic mutation set PMID:20691087
- AAH1: null, systematic mutation set PMID:20691087
- MIS1 (trifunctional formate-tetrahydrofolate ligase/methenyltetrahydrofolate cyclohydrolase/methylenetetrahydrofolate dehydrogenase MIS1): null, systematic mutation set PMID:20691087
- PPZ1: null, systematic mutation set PMID:20691087
- NTH1: null, systematic mutation set PMID:20691087
- YDR215C: null, systematic mutation set PMID:20691087
- PDX1: null, systematic mutation set PMID:20691087
- MAN2: null, systematic mutation set PMID:20691087
- YJR018W: null, systematic mutation set PMID:20691087
- YDJ1: null, systematic mutation set PMID:20691087
- AIM45: null, systematic mutation set PMID:20691087
- CDH1: null, systematic mutation set PMID:20691087
- SER2: null, systematic mutation set PMID:20691087
- GPH1: null, systematic mutation set PMID:20691087
- SNF3: null, systematic mutation set PMID:20691087
- YGL072C: null, systematic mutation set PMID:20691087
- AVT1: null, systematic mutation set PMID:20691087
- ARR2: null, systematic mutation set PMID:20691087
- YPT31 (Rab family GTPase YPT31): null, systematic mutation set PMID:20691087
- MTL1: null, systematic mutation set PMID:20691087
- EXO1: null, systematic mutation set PMID:20691087
- CGI121: null, systematic mutation set PMID:20691087
- SNT1 (Snt1p): null, systematic mutation set PMID:20691087
- YGR022C: null, systematic mutation set PMID:20691087
- RAM1: null, systematic mutation set PMID:20691087
- YIL001W: null, systematic mutation set PMID:20691087
